Organism: Homo sapiens
Source: ChEA3 tissue library, heart
Content: genes co-expressed with the factor in samples of this tissue

Co-expressed genes (300):
DBNDD2, NDUFB10, MPZ, DLL1, CKM, PTGDS, DTX1, BSG, ARHGAP27, COX6A2, PNPLA2, LYNX1, HSPB8, ESAM, RILP, C6orf136, HSPA12B, SLC25A28, MARCHF2, TMEM143, TMEM205, CYC1, ECH1, PPP1R13L, COX4I1,
BCL7B, NRN1, CHCHD10, FBXW4, ADRB1, FXYD1, CDK18, PTP4A3, LTBP4, CRYAB, ACSS1, CD8A, SLC6A8, RAMP3, CD74, ECHS1, PEBP4, HVCN1, S100A1, TMEM120A, HLA-DMA, NDUFS8, UBE2QL1, MRPL38, FBXW5,
NHERF2, VSIG2, CLEC3B, HAX1, HHATL, EEFSEC, CBX7, MRPL24, EEF1A2, HPCAL1, SLC12A7, ACO2, CKMT2, ECSIT, FXN, GNG7, MAF1, A4GALT, POLR2I, DMAC2, GSN, NMRK2, FAM50B, ARMH3, ANKRD9,
MYH14, LDHD, HSPB6, NDUFB11, DYNLL2, SLX9, TNFSF12, ASB10, RSAD1, PPP1R12C, CPT1B, WFS1, MRPL41, DUSP8, SLC25A4, CBFA2T3, MLX, SLC25A11, SDHB, SGCA, CHPT1, MRPL16, NDUFA13, NDUFB9, MACROD1,
MRPL34, TCAP, NDUFB7, DENND4B, ATP5MC1, MRPS18A, GOT2, C1orf115, MRPS24, SH2D3C, ACADS, NR1H2, ADSS1, RASGEF1C, CHCHD4, DCXR, HEYL, TRIM54, PIM3, AQP1, PERM1, PEBP1, UBE2D4, TNNI3, MDH2,
EIF3K, SHISA8, MSRB2, MIA, MRPS18B, ST6GALNAC2, CPTP, BCS1L, EFHD1, NKG7, PMP22, SEMA3G, TINAGL1, NDUFB4, HLA-DPA1, NDUFA8, MRM1, CPLX1, TMEM109, TOMM40L, SLC43A3, NDUFB8, ATP1A3, TCN2, COX5A,
COX10, HINT2, NDUFC1, FABP3, ARHGEF15, ESRRA, COX5B, GNA15, RASGRP2, MSRA, RAB6B, CLYBL, ACSS2, TMEM273, RPL3L, MRPL12, AQP3, GYPC, RHOB, NDUFS2, SDHA, CTSH, CASKIN2, SIRT2, NUDT8,
PTGES2, RASL11A, SRRM3, TTYH2, GALNT16, PTPRCAP, COQ8A, PLPP7, MT-CYB, SH3RF2, GTF3A, DUSP22, KCNQ4, CKB, OGDH, FUNDC2, CNNM4, ITGB4, CMC4, VAMP2, SEMA3B, ERCC1, TMEM204, TAFAZZIN, USF2,
AURKAIP1, MYPOP, PILRA, PAQR9, LDAF1, CH507-9B2.1, FCMR, PLA2G5, TAMALIN, ACKR1, MT-ND3, MT-ND1, C3orf18, GOT1, ATP5F1D, CMPK2, AVPR2, VEGFB, SCN4B, ANXA11, NFS1, RILPL1, ILRUN, AGPAT2, KANK3,
PITPNM2, PARVB, ZNF358, PCDHB4, GTPBP6, SOX18, GPT, NENF, RGCC, MAP1LC3A, CD52, HACL2, CDC42EP4, HADHB, KCTD2, PRADC1, IDH2, COX14, SMTN, CLUH, BDH1, MARCHF9, DIPK2B, COQ2, SCN1B,
NR0B2, HDAC11, FAM110D, AMIGO1, BATF3, TNS2, NDUFS3, RASIP1, INSYN1, NDUFA12, TDRD10, CRY2, CA4, UBL4A, PXMP2, ATP5PO, DNAJB5, MT-ND2, CD300LG, POMC, TP53INP2, F8A1, CYTH1, TACO1, CIAO2B,
NOD2, NDUFA3, FES, PACSIN3, BABAM2, SUCLG1, S1PR4, TLE5, MMRN2, MAP3K6, GIMAP1-GIMAP5, PRKACA, UQCRFS1, SLC2A4, SIRT3, ATG4D, CHRD, CHADL, GIMAP5, SYNDIG1, TUBA8, PDCD1, ISCA1, ENTPD6, LIMS2

Transcription factor: SOX10 (SRY-box transcription factor 10)
